# phospholipase C-activating G protein-coupled glutamate receptor signaling pathway (GO:0007206)

Organism: Homo sapiens
Source: miEAA, GO Annotations indirect mature

microRNAs (40):
hsa-let-7d-5p, hsa-miR-129-5p, hsa-miR-19a-3p, hsa-miR-19b-3p, hsa-miR-2113, hsa-miR-335-5p, hsa-miR-4272, hsa-miR-4719, hsa-miR-484, hsa-miR-5010-3p, hsa-miR-510-3p, hsa-miR-513b-5p, hsa-miR-548a-5p, hsa-miR-548ab, hsa-miR-548ad-5p, hsa-miR-548ae-5p, hsa-miR-548ak, hsa-miR-548am-5p, hsa-miR-548ap-5p, hsa-miR-548aq-5p, hsa-miR-548ar-5p, hsa-miR-548as-5p, hsa-miR-548au-5p, hsa-miR-548ay-5p, hsa-miR-548b-5p,
hsa-miR-548bb-5p, hsa-miR-548c-5p, hsa-miR-548d-5p, hsa-miR-548h-5p, hsa-miR-548i, hsa-miR-548j-5p, hsa-miR-548n, hsa-miR-548o-5p, hsa-miR-548w, hsa-miR-548y, hsa-miR-559, hsa-miR-582-3p, hsa-miR-6074, hsa-miR-6815-3p, hsa-miR-892b
